# neuroblastoma

Organism: Homo sapiens
Source: Harmonizome dataset DISEASES Curated Gene-Disease Association Evidence Scores
Set type: disease
Association: gene-disease associations by integrating evidence from manual literature curation
Measurement: association by literature curation

A neuroblastic tumor characterized by the presence of neuroblastic cells, the absence of ganglion cells, and the absence of a prominent Schwannian stroma formation.. A common neoplasm of early childhood arising from neural crest cells in the sympathetic nervous system, and characterized by diverse clinical behavior, ranging from spontaneous remission to rapid metastatic progression and death. This tumor is the most common intraabdominal malignancy of childhood, but it may also arise from thorax, neck, or rarely occur in the central nervous system. Histologic features include uniform round cells with hyperchromatic nuclei arranged in nests and separated by fibrovascular septa. Neuroblastomas may be associated with the opsoclonus-myoclonus syndrome. (From DeVita et al., Cancer: Principles and Practice of Oncology, 5th ed, pp2099-2101; Curr Opin Oncol 1998 Jan;10(1):43-51)|A common neoplasm of early childhood arising from neural crest cells in the sympathetic nervous system, and characterized by diverse clinical behavior, ranging from spontaneous remission to rapid metastatic progression and death. This tumor is the most common intraabdominal malignancy of childhood, but it may also arise from thorax, neck, or rarely occur in the central nervous system. Histologic features include uniform round cells with hyperchromatic nuclei arranged in nests and separated by fibrovascular septa. Neuroblastomas may be associated with the opsoclonus-myoclonus syndrome (MeSH). (Experimental Factor Ontology, EFO_0000621)

Genes (7):
ALK, BARD1, ERBB2, KIF1B, LMO1, MYCN, PHOX2B
